Disease: terminal osseous dysplasia
Species: Homo sapiens
Database: Alliance of Genome Resources disease annotations
Description: A syndrome characterized by skeletal dysplasia of the limbs, pigmentary defects of the skin, and recurrent digital fibroma during infancy that has material basis in heterozygous mutation in the FLNA gene on chromosome Xq28.
Identifier: DOID:0112149
Synonyms: digital osseous dysplasia with facial pigmentary defects and multiple frenula; ODPD; ODPF; ODPF syndrome; terminal osseous dysplasia and pigmentary defects; terminal osseous dysplasia-pigmentary defects syndrome
Parent terms: is a X-linked monogenic disease; is a autosomal dominant disease; is a pigmentation disease; is a syndrome; is a osteochondrodysplasia; is a Congenital Foot Deformities; is a Congenital Hand Deformities
Evidence codes: IAGP association of genotype and phenotype

Associated genes (1):
- FLNA (filamin A): implicated, IAGP
